Organism: Homo sapiens
Source: DisGeNET, all sources
Class: Sign or Symptom

Score below 0.1, mostly text-mined (7):
- VAMAS6 (Vitiligo)
- FLNB (filamin B)
- TYR (tyrosinase)
- VDR (vitamin D receptor)
- USO1 (USO1 vesicle transport factor)
- NXF1 (nuclear RNA export factor 1)
- SEC14L2 (SEC14 like lipid binding 2)

Disease: Achromia of skin
UMLS: C0262977
